GO term: epithelial cell fate determination, open tracheal system
Species: Drosophila melanogaster
Database: Gene Ontology annotations
Description: The cell fate determination process in which a cell becomes capable of differentiating autonomously into an epithelial cell within an open tracheal system regardless of its environment; upon determination, the cell fate cannot be reversed. Tracheal cells are set aside as 10 clusters of approximately 80 cells on each side of the embryo (termed tracheal placodes). An example of this is found in Drosophila melanogaster.
Identifier: GO:0007425
Synonyms: tracheal epithelial cell fate determination
Parent terms: is a cell fate determination; part of open tracheal system development
Aspect: biological process
Evidence codes: IMP mutant phenotype

Genes annotated directly (3):
- Pten (Phosphatase and tensin homolog): involved in, IMP PMID:11740943
- stumps (stumps): involved in, IMP PMID:9778498
- trh (trachealess): involved in, IMP PMID:11740943
